Organism: Candida albicans SC5314
Source: Gene Ontology annotations
Aspect: molecular function
Evidence codes: IBA biological aspect of ancestor

Genes annotated directly (3):
- CAALFM_C200740CA (uncharacterized protein): enables, IBA
- CAALFM_C207440CA: enables, IBA
- TGL99 (Tgl99p): enables, IBA

GO term: sterol ester esterase activity
Catalysis of the reaction: a sterol ester + H2O = a fatty acid + a sterol + H+.
Identifier: GO:0004771
Synonyms: sterol esterase activity
Parent terms: is a lipase activity; is a carboxylic ester hydrolase activity
